GO term: SUMO transferase activity
Species: Rattus norvegicus
Database: Gene Ontology annotations
Description: Catalysis of the transfer of SUMO from one protein to another via the reaction X-SUMO + Y = Y-SUMO + X, where both X-SUMO and Y-SUMO are covalent linkages.
Identifier: GO:0019789
Parent terms: is a ubiquitin-like protein transferase activity
Child terms with annotated genes: SUMO conjugating enzyme activity (1); SUMO ligase activity (13)
Aspect: molecular function
Evidence codes: IBA biological aspect of ancestor; IDA direct assay; IEA electronic annotation; ISO sequence orthology; ISS sequence or structural similarity

Genes annotated directly (9):
- Rnf212b (ring finger protein 212B): enables, IEA; IBA
- Nsmce2 (NSE2 SUMO ligase component of SMC5/6 complex): enables, IEA; ISS; ISO
- Pias4 (protein inhibitor of activated STAT, 4): enables, IEA; ISO
- Ube2i (ubiquitin-conjugating enzyme E2I): enables, IDA PMID:11812797; IEA; ISO
- Sumo3 (small ubiquitin-like modifier 3): enables, IEA
- Topors (TOP1 binding arginine/serine rich protein, E3 ubiquitin ligase): enables, IEA; ISO
- Ranbp2 (RAN binding protein 2): enables, IBA; ISO
- Rnf212 (ring finger protein 212): enables, IEA
- Mul1 (mitochondrial E3 ubiquitin protein ligase 1): enables, IEA; ISO

Genes annotated directly: enables, ISO (12):
Cbx4, Cdkn2a, Hdac4, Mdm2, Pias1, Pias2, Pias3, Pml, Sumo2, Trim27, Trim28, Uhrf2

Further genes annotated to more specific terms (4):
Egr2, Zmiz2, Zfp451, Zmiz1
